Organism: Homo sapiens
Source: Enrichr library BioPlex 2017
Set type: proteins that physically interact with the named protein or belong to its complex
Resource: http://bioplex.hms.harvard.edu/

Genes (11):
MRPL10, MRPL12, MRPL28, MRPL39, MRPL4, MRPL41, MRPL42, MRPL47, MRPL50, MRPS30, RPS8

Set: ICT1
